Organism: Homo sapiens
Source: DSigDB
Evidence: text mining of abstracts

Genes named with it (1):
- TSPAN1 (tetraspanin 1): PMID 19886766, 23613034, 22328364, 23934995, 25008817, 24135609

Compound: Racemomycin A
